# PMC10273900-pat-0090-0166-s01.pdf-14-SMAD4 SMAD4

Organism: Homo sapiens
Source: Enrichr library Rummagene transcription factors
Set type: gene sets mined from supplementary tables of open-access papers
Resource: https://rummagene.com/

Genes (12):
- STK11 (serine/threonine kinase 11)
- MAP2K1 (mitogen-activated protein kinase kinase 1)
- NRAS (NRAS proto-oncogene, GTPase)
- KRAS (KRas proto-oncogene, GTPase)
- PTEN (phosphatase and tensin homolog)
- FGFR2 (fibroblast growth factor receptor 2)
- NOTCH1 (notch receptor 1)
- FBXW7 (F-box and WD repeat domain containing 7)
- AKT1 (AKT serine/threonine kinase 1)
- BRAF (B-Raf proto-oncogene, serine/threonine kinase)
- DDR2 (discoidin domain receptor tyrosine kinase 2)
- TP53 (tumor protein p53)

Study: PMC10273900
